Organism: Homo sapiens
Source: ChEA3 tissue library, cervix
Content: genes co-expressed with the factor in samples of this tissue

Co-expressed genes (300):
IPO7P1, C1orf141, HNRNPA3P2, RPL23AP19, RP11-680H20.1, THAP5P1, TMSB4XP2, CLEC4M, RP11-807C20.2, FAM197Y3, LRRC18, NDUFB4P3, OR10V3P, AC005189.6, USP12PX, GCSHP4, RP11-157D18.2, BEND7P1, ELOCP22, ATP5MC1P3, RPL34P3, KARS1P3, TTC39DP, RP11-420K14.2, RP13-313G19.2,
ZNF733P, RP11-323C15.1, TDO2, NANOGP8, NANOGP7, RP11-419L20.2, YWHAQP7, RPS6P21, RP11-32P22.1, RP11-489M13.1, TRMT112P3, FDPSP8, KCNA1, TPM3P8, CD46P1, MROH7-TTC4, EIF3LP1, CTD-2062A1.2, SIGLEC12, OR52K3P, PRSS30P, RP11-297L17.6, RPA4, CCR3, ANP32D,
KLKP1, SLC12A1, NPY6RP, FCRL4, FAM197Y7, TPM3P4, RP11-299H22.3, MTND5P24, VN1R1, ARG1, TCERG1L, ASIC4, SPATA31C1, CYCSP40, HAAO, SUSD3, RPL23AP75, RPL12P37, DEFA3, TTLL2, ANXA2P2, AC092569.2, DDX10P1, RP11-440K22.1, ASZ1,
TSPAN32, SERPINB10, AC005300.5, FOXH1, RP11-631M6.3, EPHB1, RP11-445P17.5, PBX4, SLC22A11, APOA2, CXCR2, RPSAP36, INTS6P1, PPBP, CMTM2, ARHGAP19-SLIT1, RPSA2, CDH8, KRT8P25, RP11-83A24.1, GPR18, DYDC2, SIRPD, RPS3AP26, LRRC77P,
RP11-208P4.1, RPL5P27, ACP7, DNAI7, TMEM169, TEKT2, RP11-583F2.1, AOC4P, MIA, RP11-331G2.6, RP4-576H24.2, ARL11, LURAP1, TATDN1P1, RPS18P6, RP13-104F24.1, CCDC163, CACNA1F, FMO9P, KATNBL1, EXOC6, NKPD1, TRPM1, RPS3AP41, CNGA1,
TXLNGY, PDLIM1P4, FRMD1, IL23R, HMGN1P10, DNAH3, ZNF215, MINAR2, CXCR1, RAX2, RUBCNL, LYL1, GRK7, P2RX1, SLC19A4P, HMGB1P3, KCNMB3, RP11-128B16.5, CCDC158, PRR29, PROK2, LARP1BP2, RPS10P16, MSH4, CTD-2547L16.3,
RPS7P15, TXK, LRRC37A11P, UBXN2B, BNIP3P1, RP4-765C7.2, FABP7, KCNH7, DACH2, TP53AIP1, EML6, RP11-119H12.1, TMEM70, CASS4, RPL6P8, ZSCAN16, RP11-44D5.1, GABRA4, GPR82, EPHX4, QRICH2, CCN6, RAD17P2, RP11-193E15.4, FOLR3,
CDH15, RPL9P18, S100Z, CSF3R, ADGRD2, B3GNT4, ZNF709, RP11-532L16.1, RP11-925D8.3, RP11-454F8.2, RP11-358L22.2, RP11-551L14.4, CDC42P5, LY75, AC096775.2, MMP25, ANXA13, PPP1R17, OR1AB1P, SRGN, DNAAF11, CCDC28A, PSMD10P2, RPL23AP16, LSMEM1,
CCDC40, CLEC12B, RPL7P32, IGDCC3, RP11-444E17.6, TMEM154, LGALS17A, AC007906.1, RESF1, OSM, SCML4, PRDM14, KRT26, FTH1P11, RP5-1174J21.2, MNDA, CCDC175, RP11-762H8.2, AVIL, B3GNT8, SAT1, PLIN5, RPL3P8, SELL, VWC2,
PSTK, IL1R2, LMO2, CTD-2542C24.2, HMGB1P8, FAM186A, SRCIN1, CTB-167G5.6, SDR16C6P, B3GNT6, ANKDD1A, R3HDM2P2, SULT1C2, MTCO1P25, AC105342.1, MIOX, VNN2, CTBS, SIRPB1, TNFSF8, COQ7, MANSC1, BSND, NMUR1, CFAP221,
GCNT7, RPL35AP35, LDLRAD1, ZNF541, GZF1, RP11-343H5.4, GCA, RBMY2FP, NAMPTP1, PRR27, TRIM73, PKD1L2, RP5-1198O20.5, GALR1, RAP1BP1, FN3K, RP11-254A17.1, EEF1A1P17, TREML4, RNF170, MTND5P32, BIN2, LRRTM2, HFE, EFCAB5,
RP11-209M4.1, CNPY1, LCAT, FERRY3, CEP19, AGBL4, RPL6P2, CTC-458A3.1, FCGR3B, ADH4, CTC-281F24.3, ST20, MTCP1, TREML3P, CABP4, AC005176.2, CLECL1, H3-5, FTLP6, TMEM176A, FFAR4, TLL2, ZNF962P, RPL15P21, SETD4

Transcription factor: CCDC17 (coiled-coil domain containing 17)
